Organism: Canis lupus familiaris
Source: Gene Ontology annotations
Aspect: cellular component
Evidence codes: IBA biological aspect of ancestor; IEA electronic annotation

Genes annotated directly (1):
- JCHAIN (joining chain of multimeric IgA and IgM): part of, IBA; IEA

GO term: pentameric IgM immunoglobulin complex
A circulating form of IgM consisting of a pentamer of IgM core units with a single J chain polypeptide.
Identifier: GO:0071756
Synonyms: pentameric IgM antibody
Parent terms: is a IgM immunoglobulin complex, circulating
